HP_ABNORMAL_PLACENTAL_MEMBRANE_MORPHOLOGY
Homo sapiens, MSigDB 2026.2.Hs, Human Phenotype Ontology

Abnormal placental membrane morphology. Structural anomaly of the fetal membranes (also known as the amniochorionic or placental membranes), which comprise a vital intrauterine compartment, where they perform mechanical, immune, and endocrine functions to promote growth of the fetus and protection from environmental adversity. Amniochorionic membranes anatomically consist of a single layer of cuboidal amnion epithelial cells, chorionic trophoblasts, and scattered fibroblasts connected by a layer of type IV collagen-rich extracellular matrix. [PMID:28939208]

Exact source: HP:0011409

Members (25):
ABCA12 ALOX12B ALOXE3 ASPRV1 ATP6V1B2 COL3A1 CYP4F22 FERMT1 GJA1 GJB2 GLE1 KANK2 KRT1 LIPN LORICRIN NIPAL4 POMP SDR9C7 SMARCAD1 SULT2B1 TBC1D24 TGM1 TP63 TRPV3 ZMPSTE24
